Organism: Danio rerio
Source: Gene Ontology annotations
Aspect: molecular function
Evidence codes: IBA biological aspect of ancestor; IEA electronic annotation

Genes annotated directly (2):
- prcp (prolylcarboxypeptidase (angiotensinase C)): enables, IEA
- si:ch211-122f10.4 (si:ch211-122f10.4): enables, IEA; IBA

GO term: serine-type carboxypeptidase activity
Catalysis of the hydrolysis of a single C-terminal amino acid residue from the C-terminus of a polypeptide chain by a catalytic mechanism that involves a catalytic triad consisting of a serine nucleophile that is activated by a proton relay involving an acidic residue (e.g. aspartate or glutamate) and a basic residue (usually histidine).
Identifier: GO:0004185
Synonyms: serine carboxypeptidase activity
Parent terms: is a carboxypeptidase activity; is a serine-type exopeptidase activity
